ABC-type transporter activity
Candida albicans SC5314, Gene Ontology annotations

Primary active transporter characterized by two nucleotide-binding domains and two transmembrane domains. Uses the energy generated from ATP hydrolysis to drive the transport of a substance across a membrane.

Identifier: GO:0140359
Synonyms: ABC transporter; ABC-type efflux permease activity; ABC-type efflux porter activity; ABC-type transmembrane transporter activity; ABC-type uptake permease activity; ATP binding cassette transporter
Parent terms: is a ATPase-coupled transmembrane transporter activity
Child terms with annotated genes: ABC-type xenobiotic transporter activity (1); ABC-type oligopeptide transporter activity (3); ABC-type phytochelatin transporter activity (1)
Aspect: molecular function
Evidence codes: IBA biological aspect of ancestor; IEA electronic annotation

Genes annotated directly (3):
- CAALFM_CR08200CA (ATP-binding cassette bilirubin transporter): enables, IEA; IBA
- YCF1 (ATP-binding cassette glutathione S-conjugate transporter): enables, IEA; IBA
- MLT1 (Mlt1p): enables, IEA; IBA

Genes annotated directly: enables, IEA (16):
HST6, CDR1, ROA1, CDR11, CDR4, PXA2, YOR1, SNQ2, ADP1, ATM1, PXA1, MDL2, CAALFM_C406910WA, CDR3, CDR2, MDL1
